# Abnormal medullary pyramid morphology

Organism: Homo sapiens
Source: Human Phenotype Ontology gene annotations

A structural anomaly of the pyramid of the adult kidney, cone-shaped structures with a broad base adjacent to the renal cortex and the narrow apex that is termed papilla.

Genes with this phenotype in their diseases (2):
- PDHA1 (pyruvate dehydrogenase E1 subunit alpha 1): Pyruvate dehydrogenase E1-alpha deficiency (ORPHA:79243, frequent)
- LONP1 (lon peptidase 1, mitochondrial): Pyruvate dehydrogenase E1-alpha deficiency (ORPHA:79243, frequent)

Identifier: HP:0025361
Synonyms: Abnormality of medullary pyramid morphology
Parent terms: is a Abnormal renal medulla morphology
